# tricellular tight junction

Organism: Sus scrofa
Source: Gene Ontology annotations
Aspect: cellular component
Evidence codes: IBA biological aspect of ancestor; IEA electronic annotation

An specialized occluding junction where three epithelial cells meet. It is composed of a branching network of sealing strands that run perpendicularly to the bicellular tight junction at the point of contact between three epithelial cells in an epithelial sheet.

Genes annotated directly (3):
- ILDR1 (immunoglobulin like domain containing receptor 1): part of, IEA
- LSR (lipolysis stimulated lipoprotein receptor): is active in, IBA | located in, IEA
- SIPA1L3 (signal induced proliferation associated 1 like 3): located in, IEA

Identifier: GO:0061689
Parent terms: is a tight junction
